Phenotype: CSF oligoclonal immunoglobulin G bands
Species: Homo sapiens
Database: Human Phenotype Ontology gene annotations
Description: Oligoclonal immunoglobulin G (IgG) bands (OCBs) are a useful diagnostic tool to detect a central humoral response. In particular, cerebrospinal fluid (CSF)-restricted OCBs represent a hallmark of multiple sclerosis (MS).
Identifier: HP:6000397
Parent terms: is a Abnormal CSF protein concentration

Genes with this phenotype in their diseases (1):
- AFG3L2 (AFG3 like matrix AAA peptidase subunit 2): optic atrophy 12 (OMIM:618977, 1/1)
